Relations of Homo sapiens PLCB1 in MSigDB transcription factor motif sets, through Pathway Commons

PLCB1 has its expression controlled by CEBPA; CEBPB; EN1; FOXA2; FOXO4; HLF; MYOD1; NF1; NFIL3; PAX4; POU2F1; RREB1; SOX5; SP1; TAL1; TCF3; TCF4; TP53; ZBTB14; ZEB1.